Organism: Macaca mulatta
Source: Gene Ontology annotations
Aspect: molecular function
Evidence codes: IEA electronic annotation

Genes annotated directly: enables, IEA (5):
LOX LOXL1 LOXL2 LOXL3 LOXL4

Further genes annotated to more specific terms (11):
AOC1 AOC2 DAO DDO IL4I1 LOC708053 MAOA MAOB PNPO RNLS VCAM1

GO term: oxidoreductase activity, acting on the CH-NH2 group of donors, oxygen as acceptor
Catalysis of an oxidation-reduction (redox) reaction in which a CH-NH2 group acts as a hydrogen or electron donor and reduces an oxygen molecule.
Identifier: GO:0016641
Parent terms: is a oxidoreductase activity, acting on the CH-NH2 group of donors
Child terms with annotated genes: protein-lysine 6-oxidase activity (5); pyridoxamine phosphate oxidase activity (1); diamine oxidase activity (1); monoamine oxidase activity (10)
